# Col1a1

Organism: Mus musculus
Source: miEAA, miRTarBase mature

microRNAs (3):
- mmu-let-7e-5p
- mmu-miR-29a-3p
- mmu-miR-29b-3p
